# scavenger receptor activity

Organism: Dictyostelium discoideum
Source: Gene Ontology annotations
Aspect: molecular function
Evidence codes: IBA biological aspect of ancestor

Combining with any modified low-density lipoprotein (LDL) or other polyanionic ligand and delivering the ligand into the cell via endocytosis. Ligands include acetylated and oxidized LDL, Gram-positive and Gram-negative bacteria, apoptotic cells, amyloid-beta fibrils, and advanced glycation end products (AGEs).

Genes annotated directly: enables, IBA (7):
- sibD (hypothetical protein)
- sibA (integrin beta A-like protein)
- sibB (type A von Willebrand factor domain-containing protein)
- lmpB (hypothetical protein)
- lmpC (hypothetical protein)
- sibC (type A von Willebrand factor domain-containing protein)
- lmpA (lysosomal integral membrane glycoprotein)

Identifier: GO:0005044
Parent terms: is a cargo receptor activity
